# MPP5

Organism: Homo sapiens
Source: miEAA, NPInter mature

microRNAs (28):
hsa-miR-101-3p hsa-miR-1277-3p hsa-miR-1324 hsa-miR-138-2-3p hsa-miR-144-3p hsa-miR-145-3p hsa-miR-155-3p hsa-miR-15a-3p hsa-miR-181a-3p hsa-miR-181b-5p hsa-miR-181c-3p hsa-miR-181d-5p hsa-miR-188-3p hsa-miR-190a-5p hsa-miR-3074-3p hsa-miR-338-3p hsa-miR-421 hsa-miR-4262 hsa-miR-485-3p hsa-miR-5195-3p hsa-miR-556-3p hsa-miR-590-3p hsa-miR-605-5p hsa-miR-607 hsa-miR-646
hsa-miR-7-1-3p hsa-miR-7-2-3p hsa-miR-93-3p
